# Chlorpyrifos oxon

Organism: Homo sapiens
Source: DSigDB
Evidence: PubChem bioassay activity

Targets (8):
- AR (androgen receptor): Ratio Potency (uM) 46.8403 uM
- CYP19A1 (cytochrome P450 family 19 subfamily A member 1): Potency 27.1395 uM
- ESR1 (estrogen receptor 1): Potency 12.2261 uM; Ratio Potency (uM) 43.385 uM; ER Potency (uM) 44.696 uM; Potency 48.2616 uM
- NR1H4 (nuclear receptor subfamily 1 group H member 4): Potency 21.7413 uM
- NR3C1 (nuclear receptor subfamily 3 group C member 1): Potency 27.3707 uM
- PPARD (peroxisome proliferator activated receptor delta): Potency 12.2261 uM
- PPARG (peroxisome proliferator activated receptor gamma): Potency 1.3718 uM
- VDR (vitamin D receptor)
